Organism: Homo sapiens
Source: Rat Genome Database disease ontology annotations
Evidence codes: IAGP association of genotype and phenotype

Genes annotated directly (1):
- ZNF407 (zinc finger protein 407): IAGP from ClinVar; IAGP from OMIM; IAGP from ClinVar PMID:25741868; 1 more

Disease: SHORT STATURE, IMPAIRED INTELLECTUAL DEVELOPMENT, MICROCEPHALY, HYPOTONIA, AND OCULAR ANOMALIES
This disease is characterized by short stature, impaired intellectual development, microcephaly, hypotonia, and ocular anomalies.
Identifier: DOID:9003499
Synonyms: SIMHA; SIMHA SYNDROME; ZNF407-RELATED CONDITION
Parent terms: is a intellectual disability; is a microcephaly; is a Muscle Hypotonia; is a Growth Disorders; is a Eye Abnormalities
